Organism: Homo sapiens
Source: Harmonizome dataset GDSC Cell Line Gene Expression Profiles
Set type: cell line
Association: gene-cell line associations by differential expression of gene across cell lines
Measurement: gene expression by microarray

High expression (338):
SUMO4, NAT9, RPS6KB1, TOMM70, RSAD1, MRPL58, RBM34, USP3, ATP5PD, SAR1B, EPRS1, UFL1, IER5, RAB3GAP2, LRRC59, USP32, CALCOCO2, GNPAT, PTRH2, FDXR, INTS8, RAB2A, XYLT2, UBE2Z, TOB1,
ATP6V1G1, ACADSB, NUP85, SCAMP1, IPO7, SNF8, PIP, ARF1, MSH3, CEP350, ATG16L1, SERHL2, FBXO28, ASCC3, CDC42BPA, SNX27, UTP18, IFT20, SERHL, TUG1, PTEN, CPNE3, MTFR1, ACBD3, MED13,
MIA3, RIOK2, APPBP2, SEC31A, TMEM45A, ZBTB35, WASL, SPATA20, ATP5MC1, NVL, GGPS1, LPP, SLC39A1, SCCPDH, PSMD5, RAB14, IARS2, RO60, ZNF652, MAP3K5, GPRC5C, RBM12B, SPHAR, HOXB7, TMEM135,
SLC35A1, SEC24A, SUMO2, TUBD1, SRP72, THUMPD1, CASKIN2, PLEKHF2, TDRD1, YY1, PAPOLA, CNIH4, WWP1, ERO1B, TTC13, PPP2R5E, COPS2, GFUS, CREB3L2, COPB1, CHD1, SDC1, ENAH, AZIN1, VEZF1,
FMOD, SLC39A6, CCDC6, SLC22A5, COQ8A, ZNF12, CEACAM6, TM9SF3, XBP1, INHBB, NBN, SMAD5, TOMM20, USP47, NHERF1, ALDH3B2, TPR, TOP1, DPP8, GP2, ZFP36L1, GOLGA5, TMEM165, CCDC47, FAM8A1,
TFF1, GALNT7, PUS3, ZC3H15, CDR2L, SRD5A3, MTDH, CERS2, PKN2, HIGD1A, CLINT1, STX6, LUC7L3, SEC16A, SCUBE2, SOCS6, ZMYND11, MAP9, HACL2, WSB1, CHD1L, COG2, PPM1D, KCTD2, HPX,
PJA2, ARMC1, HSPA4, OXR1, TLR5, COX6C, ERGIC2, TMED3, NAPG, PRKAA1, MRPS7, ZNF24, UQCRB, RPS6KA5, RPL38, HSD17B12, EEF1D, SESN1, ATG12, CALML5, ERBB2, DEGS1, UBE3A, MYO6, EIF5B,
YTHDF3, ARHGAP32, TMEM87A, EIF3E, ZNF277, ADCY2, MON2, TMEM63A, COX7C, NOTCH2NLA, PPP4R3A, H2BC8, PHB1, ENPP1, LGALS8, WASHC4, RECQL5, GUK1, PAM16, YIPF6, PHIP, CYP1B1, RB1CC1, ATP1B1, SCP2,
CADPS2, SLC2A10, CDS1, TXNIP, IBTK, DAAM1, ENTPD2, METRN, KIF5B, EIF3M, TXNL1, FAM120A, HEBP2, TTC3, PWP1, UBXN4, FBXO22, CSPP1, GM2A, RBBP6, ABCG1, PXMP4, NEUROD2, PABPC3, PHF20L1,
CCL22, PURA, AHCTF1, ZNF281, MGP, CDK7, CANX, POLB, PEX11B, ATP5F1C, STARD3, LINC00312, ZC3HAV1, H4C8, RPN2, ZNF217, ELMO2, ANKRD40, ITIH2, MRPL9, SRA1, CRISP3, DICER1, UBE2B, F7,
FLAD1, BPTF, MGAT4A, PRKAB2, GUCY1A2, UBE2W, SERPINC1, TRPV6, EPN3, ZNF16, HK2, RAB4A, ARID4B, PTPRT, ZSCAN16, MMUT, KIAA0485, CD164, PTER, GNAQ, CDC42SE1, ENSA, GRB7, ANK3, GUCY2D,
CLCA2, MED23, GMNN, CNNM1, IDH2, ZBTB43, ARL5A, TBC1D8, MPHOSPH10, LLGL2, PDE8B, NUDT9, TARBP1, DUX1, ZNF143, VPS28, SLC11A2, NCOA2, SPDEF, PLAA, SPRR3, RYBP, ELL2, GGA3, OSBP,
BLTP2, TRIM33, PGAP3, PIAS3, S100A7, KMT5B, EMP2, CLMN, CA7, FGF22, WDR26, REEP5, ZNF91, SND1, CYP1A1, AR, S100A14, MRPS33, RARS1, KRT81, LMCD1, GRB2, GYPE, CLTC, ZNF117,
CFHR5, SLC35B1, TSNAX, H2AC8, SAP30BP, BOLA1, TSPAN5, GOLPH3L, H3-3A, PSMD12, CYB561, CERS6, APH1A

Low expression (398):
EDC4, SLC35A5, BRCA1, SF3B3, RFC2, ATP1B3, PIP4K2B, CDC6, GNB1, MCM10, ARSB, SNRNP40, PSMC3IP, RNF25, PIP5K1C, NFE2L1, HTT, COX11, NFATC3, CIAPIN1, GABARAPL2, PSMD3, TBC1D19, RUVBL1, EIF5A,
ATP6V0D1, ODC1, MYL6B, EMC8, CIC, TEX261, DGUOK, PLK1, HIRIP3, PSMB3, SEM1, ORC4, GANAB, E2F1, SACS, CDC7, TROAP, DHX38, NUDC, CIAO2B, ZBTB17, PTCH1, ACTR1B, RBBP8, THAP11,
HDAC3, NUP93, PSMB6, ATF2, NMT1, DNAJC8, AP2M1, DDX19A, MPRIP, TTLL4, MCM2, FBXO5, PSMB2, VAC14, LMNB2, ZNF580, SLBP, MCRS1, SIAH2, NUTF2, ITGAE, DYNLRB1, TRANK1, SNRPG, PAFAH1B1,
PPP2R1A, MED28, LINC00339, ERCC3, TRPC1, KLF13, BCL7B, LSM6, QTRT2, TERF2, CENPS, RBBP7, SENP3, NRAS, TRIM28, CD70, RNPS1, KDM1A, FANCI, FEN1, NSD2, CHAF1B, DDX28, C1RL, PSME3IP1,
HSPBAP1, ATP11B, TUBB3, PLEKHM1, MCM3, CALCR, TREX1, SRI, NDRG3, IGFLR1, PRPF8, SNX17, PLEKHM2, CPAP, POLD1, NR6A1, NOL9, TSEN34, CBX1, PSME3, MAEA, MAPRE1, PARP4, SDF4, CFDP1,
BABAM2, ATP6V1B2, NEIL3, ASXL1, TBCB, GPS2, EHBP1L1, RANBP1, PPP1R8, CNOT1, HNF1A, USP10, SNX1, WTAP, NID1, SSH1, EIF4H, GLRA1, ADAT1, PLEKHA2, YWHAE, RPA1, DVL2, CROCC, MRPS11,
PSMD7, SLC25A11, SNIP1, MED27, HNRNPM, TMUB2, POP5, GDF11, B4GALT6, NIP7, SSRP1, CAPZB, DPY19L1, CAD, IMMT, BAG2, RNF34, GPATCH3, AARS1, PRKD3, ANKRD11, PIMREG, VPS39, DFFA, WDR19,
SYT12, MFAP1, MON1B, HMGN2, TPX2, ITGA7, FN3KRP, PPP1CA, ACYP1, SAXO6, CTBP1, PCOLCE2, GOSR2, TXNL4B, ADGRE5, METTL3, ZDHHC3, MYO7B, SLC20A1, RPS6KA3, ICMT, PSMD9, CDCA3, GINS3, CCNL1,
PFN1, NXF1, SEC22A, HMGB2, ACD, NECAB2, IFNAR2, DCTPP1, GPRASP3, WASHC3, NSUN5P2, SEMA4F, ORC6, MDC1, RPA2, CENPI, CNPY3, PHACTR4, UBA1, USP22, B3GALT4, SGCB, SH3GL3, ZEB1, TOPBP1,
MAPK12, TNS1, TOP2A, PRMT5, TRIM38, CCDC28A, HERC5, GPN2, CNTFR, PRPSAP2, GALNS, STMN1, RFWD3, TAF15, TOLLIP, COMMD4, PRPS1, PGD, PRMT7, PRMT1, FGL2, SRSF4, U2AF1, HNRNPA2B1, PRPF31,
SLC16A1, MSL2, ENO2, TERF2IP, MLYCD, HAL, PLCE1, LRRC20, OCEL1, CTNNAL1, OXSR1, DBF4, MED24, ABCD4, ABHD10, HABP2, FBLN1, DHX8, RCBTB2, INTS1, IQCB1, RFC4, LCAT, ENO3, TATDN2,
NSF, SLC10A3, TSSK2, ASF1B, PHLPP2, SPG7, MEGF8, ADD1, ST3GAL2, MC1R, MDH2, CCHCR1, IGF2BP3, BTN3A3, KRABD4, UBE2M, RBM23, ZNF426, DDOST, ZKSCAN7, FUS, KIF4A, DPYSL2, EIF1B, CCR4,
EXOG, RECQL, NASP, HCFC1, NCAPD2, HMGA2, NUSAP1, TYMS, HLA-A, RFXANK, DEK, SNRPC, LRRC47, PCOTH, HLA-DMB, SPAG7, HNRNPD, AURKB, ACSL4, COPS7B, ECHDC1, UBR4, BECN1, CDK4, PSMB8,
PCDH9, GPX1, AGPS, PKD2, OR7E156P, SUPT7L, MLANA, AKR7A3, PARK7, SDC2, ACTR1A, OGFOD1, TRAPPC2, TARDBP, CHMP2A, CA11, RGCC, SART3, EDEM2, COA3, UPF3B, SYNE1, POLR2E, TUBB4B, CENPA,
MCAM, RNF8, ERH, TUBA1B, POLQ, MELK, GRPEL1, PAK1, ASTE1, TUBG1, ERLIN1, CAVIN2, BCAT2, CYB5B, NUP42, GLG1, ACOT7, CHGB, BET1, SLC35G2, CTCF, ALOX12, CENPN, DDHD2, PRR3,
CKS2, GRAMD1C, EDC3, RPA3, EFHD2, SEC61A2, NIT1, POLR1F, TMEM50A, AKR1C1, L3MBTL1, WDR5B, CARHSP1, SKAP2, POM121, POLR2C, DCPS, RAD51AP1, USP11, INHBA, HP1BP3, SPC25, CENPE

Gene set: HCC2218
disease: primary ductal carcinoma (Cell Line Ontology, CLO_0003652)
